Gene list: Malignant neoplasm of other and ill-defined sites within the digestive organs and peritoneum
Species: Homo sapiens
Database: Enrichr library PheWeb 2019
Set type: genes mapped to variants associated with a trait
Resource: http://pheweb.sph.umich.edu/

Genes (30):
TIAM1, KCNH7, ADGRL2, YTHDC2, BOD1, CPM, TMX3, TP53TG3D, JPH3, ZCCHC14, DPEP3, TANK, C10orf126, CLNS1A, NFATC3, GK2, PTPRC, NDUFB11, LMCD1, GADD45G, MIR646HG, SLIT2, RFX8, CHEK1, NUDT12,
SEL1L, GNG7, ADCY2, PIGX, ABCA1
